Disease: pulmonary emphysema
Species: Rattus norvegicus
Database: Rat Genome Database disease ontology annotations
Description: A chronic obstructive pulmonary disease that is characterized by permanent enlargement of air spaces distal to the terminal bronchioles and the destruction of the alveolar walls.
Identifier: DOID:9675
Synonyms: Centriacinar Emphysema; centriacinar emphysemas; Centrilobular Emphysema; centrilobular emphysemas; Focal Emphysema; focal emphysemas
Parent terms: is a chronic obstructive pulmonary disease; is a Emphysema
Child terms with annotated genes: centrilobular emphysema (1)
Evidence codes: IDA direct assay; IEP expression pattern; IMP mutant phenotype; ISO sequence orthology; ISS sequence or structural similarity

Genes annotated directly (62):
- Ccr5 (C-C motif chemokine receptor 5): ISO PMID:15526056; ISO PMID:16284650; ISO PMID:17883726
- Sftpc (surfactant protein C): susceptibility, ISO PMID:18038590
- Alb (albumin): ISO PMID:24365562
- Ptgs2 (prostaglandin-endoperoxide synthase 2): IMP PMID:20472710
- Pgf (placental growth factor): ISO PMID:17023518
- Itgb6 (integrin subunit beta 6): ISO from CTD PMID:12634787; ISO PMID:12634787; ISS from MouseDO
- Il17ra (interleukin 17 receptor A): ISO PMID:21647421
- Hmox1 (heme oxygenase 1): ISO from CTD PMID:10631150 | susceptibility, ISO PMID:10631150
- Nqo1 (NAD(P)H quinone dehydrogenase 1): ISO PMID:18559366
- Tgfb1 (transforming growth factor, beta 1): ISO from CTD PMID:12634787 | severity, ISO PMID:18670143
- Nos3 (nitric oxide synthase 3): ISO PMID:20956973
- Csf3 (colony stimulating factor 3): treatment, ISO PMID:19537526
- Cxcr3 (C-X-C motif chemokine receptor 3): ISO PMID:15526056
- Ins2 (insulin 2): treatment, ISO PMID:21950537
- Gclc (glutamate-cysteine ligase, catalytic subunit): IDA PMID:19879314
- Hdac2 (histone deacetylase 2): ISO PMID:24040961 | treatment, IEP PMID:23326540
- Defb1 (defensin beta 1): ISO PMID:18699806
- Mmp12 (matrix metallopeptidase 12): ISO from CTD PMID:12634787
- Adipoq (adiponectin, C1Q and collagen domain containing): ISO PMID:20935231
- Cxcl6 (C-X-C motif chemokine ligand 6): ISO PMID:17023518
- Nfe2l2 (NFE2 like bZIP transcription factor 2): ISO PMID:18559366
- Clptm1l (CLPTM1-like): severity, ISO PMID:21622582
- Mmp1 (matrix metallopeptidase 1): ISO PMID:17363767
- Ctss (cathepsin S): severity, ISO PMID:27994288
- Il1rl1 (interleukin 1 receptor-like 1): treatment, ISO PMID:30952808
- Gstm5 (glutathione S-transferase, mu 5): ISO PMID:19723343
- Mmp2 (matrix metallopeptidase 2): IEP PMID:19897563; ISO from CTD PMID:25106431
- Chi3l1 (chitinase 3 like 1): ISO PMID:20656949
- Egr1 (early growth response 1): ISO PMID:11021835; ISO PMID:16601242 | resistance, ISO PMID:18830406
- Il13 (interleukin 13): ISO PMID:11067861
- Fga (fibrinogen alpha chain): IEP PMID:20949089
- Serpina1 (serpin family A member 1): ISO PMID:19941265; ISO PMID:21030517; ISO from CTD PMID:3485249
- Ccl2 (C-C motif chemokine ligand 2): disease progression, ISO PMID:20966041
- Ccl11 (C-C motif chemokine ligand 11): disease progression, ISO PMID:17983873
- Eln (elastin): ISO from CTD PMID:25106431
- Ephx1 (epoxide hydrolase 1): ISO PMID:12579334; ISO PMID:20525719; ISO from CTD PMID:9288046 | susceptibility, ISO PMID:9288046
- Nfkbia (NFKB inhibitor alpha): treatment, IDA PMID:20472710
- Nos2 (nitric oxide synthase 2): IEP PMID:20472710; ISO PMID:20956973; ISO PMID:22000010
- Scnn1b (sodium channel epithelial 1 subunit beta): ISO from CTD PMID:27982104
- Ptger2 (prostaglandin E receptor 2): treatment, ISO PMID:19765669
- Gstp1 (glutathione S-transferase pi 1): ISO PMID:20525719
- Cxcl10 (C-X-C motif chemokine ligand 10): ISO PMID:15526056
- Mmp9 (matrix metallopeptidase 9): IEP PMID:19897563; ISO PMID:18408070; ISO from CTD PMID:25106431 | treatment, ISO PMID:14605041
- Ednra (endothelin receptor type A): IMP PMID:19897563
- Gstm1 (glutathione S-transferase mu 1): susceptibility, ISO PMID:20495862
- Elane (elastase, neutrophil expressed): IMP PMID:12186827
- Ager (advanced glycosylation end product-specific receptor): ISO from CTD PMID:30659203
- Keap1 (Kelch-like ECH-associated protein 1): ISO PMID:18559366 | onset, ISO PMID:19520915
- Gstm3 (glutathione S-transferase mu 3): ISO PMID:19723343
- Tlr4 (toll-like receptor 4): ISO PMID:17053835; ISS from MouseDO
- Tacr1 (tachykinin receptor 1): ISO PMID:19445658
- Cx3cl1 (C-X3-C motif chemokine ligand 1): ISO PMID:18772344
- Il18 (interleukin 18): IEP PMID:23392573; ISO PMID:17400729
- Tnf (tumor necrosis factor): ISO from CTD PMID:25106431
- Cxcl1 (C-X-C motif chemokine ligand 1): ISO PMID:17023518
- Cst3 (cystatin C): severity, ISO PMID:27994288
- Cxcl9 (C-X-C motif chemokine ligand 9): ISO PMID:15526056
- Smpd3 (sphingomyelin phosphodiesterase 3): ISO PMID:20448054
- Ppargc1a (PPARG coactivator 1 alpha): ISO PMID:23144332
- Tlr2 (toll-like receptor 2): ISO PMID:18399852
- Cxcl3 (C-X-C motif chemokine ligand 3): ISO PMID:17023518
- Hhip (Hedgehog-interacting protein): ISO PMID:25763110

Genes annotated directly: ISS from MouseDO (8):
Bloc1s6 Fstl1 Fut8 Jun Kl Mus81 Ptma Smo

Shown not to apply (1):
- Ephx1 : no association, ISO PMID:10853854

Further genes annotated to more specific terms (1):
Spink5
